Organism: Homo sapiens
Source: Harmonizome dataset GO Biological Process Annotations 2025
Set type: biological process
Association: gene-biological process associations from curated gene annotations
Measurement: association by literature curation

Genes (15):
B3GLCT, FUOM, FUT1, FUT2, FUT3, FUT4, FUT5, FUT6, FUT7, FUT8, FUT9, POFUT1, POFUT2, POFUT3, POFUT4

Set: fucosylation
The covalent attachment of a fucosyl group to an acceptor molecule. (Gene Ontology, GO_0036065)
Link: http://amigo.geneontology.org/amigo/term/GO:0036065
